Organism: Homo sapiens
Source: DGIdb

Targets (13):
- MMP12 (matrix metallopeptidase 12): DTC
- CA12 (carbonic anhydrase 12): inhibitor; ChEMBL, TEND, TdgClinicalTrial
- AQP4 (aquaporin 4): DTC
- CA4 (carbonic anhydrase 4): inhibitor; ChEMBL, GuideToPharmacology
- NOS1 (nitric oxide synthase 1): NCI
- CA3 (carbonic anhydrase 3): NCI
- HLA-B (major histocompatibility complex, class I, B): PharmGKB
- MMP2 (matrix metallopeptidase 2): DTC
- CA7 (carbonic anhydrase 7): inhibitor; GuideToPharmacology
- CA14 (carbonic anhydrase 14): inhibitor; GuideToPharmacology
- CA1 (carbonic anhydrase 1): inhibitor; ChEMBL, GuideToPharmacology, TEND, TTD, TdgClinicalTrial
- AQP1 (aquaporin 1 (Colton blood group)): NCI
- CA2 (carbonic anhydrase 2): inhibitor; ChEMBL, TEND, TdgClinicalTrial

Compound: ACETAZOLAMIDE
